# Photosensitive Trichothiodystrophy

Organism: Homo sapiens
Source: DisGeNET, curated associations
Class: Disease or Syndrome

Associated genes (4):
- ERCC2 (ERCC excision repair 2, TFIIH core complex helicase subunit): score 0.70; CTD, GENOMICS_ENGLAND, UNIPROT; 8 papers
- MPLKIP (M-phase specific PLK1 interacting protein): score 0.40; CTD; 0 papers
- ERCC3 (ERCC excision repair 3, TFIIH core complex helicase subunit): score 0.30; GENOMICS_ENGLAND; 1 papers
- GTF2H5 (general transcription factor IIH subunit 5): score 0.30; GENOMICS_ENGLAND; 0 papers

UMLS: C1866504
